movement disease
Homo sapiens, Harmonizome dataset DISEASES Curated Gene-Disease Association Evidence Scores

Set type: disease
Association: gene-disease associations by integrating evidence from manual literature curation
Measurement: association by literature curation

Genes (23):
- ACTB (actin beta)
- ANO3 (anoctamin 3)
- ATP1A3 (ATPase Na+/K+ transporting subunit alpha 3)
- BCAP31 (B cell receptor associated protein 31)
- CIZ1 (CDKN1A interacting zinc finger protein 1)
- DRD2 (dopamine receptor D2)
- DRD5 (dopamine receptor D5)
- GCH1 (GTP cyclohydrolase 1)
- GNAL (G protein subunit alpha L)
- MAPT (microtubule associated protein tau)
- PLA2G6 (phospholipase A2 group VI)
- PNKD (PNKD metallo-beta-lactamase domain containing)
- PRKRA (protein activator of interferon induced protein kinase EIF2AK2)
- PRRT2 (proline rich transmembrane protein 2)
- SGCE (sarcoglycan epsilon)
- SLC2A1 (solute carrier family 2 member 1)
- SLC6A3 (solute carrier family 6 member 3)
- SLITRK1 (SLIT and NTRK like family member 1)
- SPR (sepiapterin reductase)
- TAF1 (TATA-box binding protein associated factor 1)
- TH (tyrosine hydroxylase)
- THAP1 (THAP domain containing 1)
- TOR1A (torsin family 1 member A)
